Organism: Homo sapiens
Source: DisGeNET, curated associations
Class: Neoplastic Process

Associated genes (11):
- TP53 (tumor protein p53): score 0.38; CTD; 1 papers
- CTNNB1 (catenin beta 1): score 0.32; CTD; 1 papers
- GNAS (GNAS complex locus): score 0.31; CTD; 1 papers
- CDC42 (cell division cycle 42): score 0.30; CTD; 1 papers
- CDKN2A (cyclin dependent kinase inhibitor 2A): score 0.30; CTD; 1 papers
- GNRH1 (gonadotropin releasing hormone 1): score 0.30; CTD; 1 papers
- GNRHR (gonadotropin releasing hormone receptor): score 0.30; CTD; 1 papers
- PRKACA (protein kinase cAMP-activated catalytic subunit alpha): score 0.30; CTD; 1 papers
- PTGS2 (prostaglandin-endoperoxide synthase 2): score 0.30; CTD; 1 papers
- RB1 (RB transcriptional corepressor 1): score 0.30; CTD; 1 papers
- TSHR (thyroid stimulating hormone receptor): score 0.30; CTD; 1 papers

Disease: Adrenal Gland Neoplasms
UMLS: C0001624
